microRNA set: BCAS1
Species: Homo sapiens
Database: miEAA, NPInter mature

microRNAs (42):
hsa-miR-1202, hsa-miR-122-3p, hsa-miR-1227-3p, hsa-miR-126-3p, hsa-miR-1287-5p, hsa-miR-1290, hsa-miR-134-5p, hsa-miR-136-3p, hsa-miR-193b-3p, hsa-miR-2115-3p, hsa-miR-223-3p, hsa-miR-3121-3p, hsa-miR-3146, hsa-miR-3148, hsa-miR-3171, hsa-miR-335-3p, hsa-miR-34a-3p, hsa-miR-361-3p, hsa-miR-374b-3p, hsa-miR-383-5p, hsa-miR-4256, hsa-miR-4287, hsa-miR-433-3p, hsa-miR-483-3p, hsa-miR-505-3p,
hsa-miR-512-3p, hsa-miR-545-3p, hsa-miR-548a-5p, hsa-miR-548b-3p, hsa-miR-548c-3p, hsa-miR-548d-3p, hsa-miR-548h-5p, hsa-miR-548i, hsa-miR-548j-5p, hsa-miR-548w, hsa-miR-551b-3p, hsa-miR-552-3p, hsa-miR-559, hsa-miR-571, hsa-miR-582-3p, hsa-miR-664a-3p, hsa-miR-943
